Organism: Rattus norvegicus
Source: Reactome, Enrichment Map gene sets
Note: members projected from human orthologs

Genes (60):
Rps20, Fau, Eif3k, Rps29, Rps19, Rps26-ps13, Rps18, Eif4h, Eif4e, Rps27l, Eif1a, Rpsa, Rps10, Rps2, Rps13, Eif3d, Rps4x, Eif3c, Rps15, Eif4a2, Eif4g1, Eif3j, Rps23, Pabpc1, Rps16,
Eif3a, Rps5, Eif3f, Rps4x-ps13, Rps15a, Eif3i, Eif3g, Rps24, Rps12l8, Rps6, AABR07029195.1, Rps25, Eif4a1, Rps8, Rps27a, Rps11, Rps14, Eif3b, Rps3a, Eif3h, Rps9, Rps7, Rps3, Rps17, Eif2s1,
Eif3l, Eif3e, Eif3m, Eif2s2, Rps28, Rps26, Eif2s3, Rps27, Rps21, Eif4ebp1

Pathway: Activation of the mRNA upon binding of the cap-binding complex and eIFs, and subsequent binding to 43S
Identifier: R-RNO-72662.1
